GMP biosynthetic process (GO:0006177)
Mus musculus, miEAA, GO Annotations indirect mature

microRNAs (28):
mmu-miR-1195, mmu-miR-1199-5p, mmu-miR-149-5p, mmu-miR-1896, mmu-miR-1943-5p, mmu-miR-1946a, mmu-miR-1952, mmu-miR-298-5p, mmu-miR-3064-5p, mmu-miR-3085-3p, mmu-miR-3089-5p, mmu-miR-3110-5p, mmu-miR-329-3p, mmu-miR-345-5p, mmu-miR-362-3p, mmu-miR-362-5p, mmu-miR-363-5p, mmu-miR-466f-3p, mmu-miR-466i-3p, mmu-miR-467f, mmu-miR-511-5p, mmu-miR-5125, mmu-miR-532-5p, mmu-miR-546, mmu-miR-653-5p,
mmu-miR-665-3p, mmu-miR-709, mmu-miR-876-5p
